Gene list: MP_DELAYED_AXON_EXTENSION
Species: Mus musculus
Database: MSigDB 2026.2.Mm, Mammalian Phenotype Ontology
Description: an increased amount of time required for an axon to extend from a neuron cell body and find the target
Exact source: MP:0002946

Members (9):
Arfgef1 Cdk14 Ephb2 Litchi Nrn1 Stmn2 Syn3 Tecr Zfyve26
